Alport syndrome 3b, autosomal recessive
Homo sapiens, GenCC gene-disease validity submissions

Identifier: MONDO:0957811

Genes (1):
- COL4A3 (collagen type IV alpha 3 chain): definitive (autosomal recessive, G2P) PMID:7633417 PMID:7780062; definitive (autosomal dominant, G2P) PMID:9269635 PMID:11044206
